Insulin Influence on Lipogenesis
Homo sapiens, Enrichr library Elsevier Pathway Collection

Set type: genes taking part in a curated pathway
Resource: http://www.transgene.ru/disease-pathways/

Genes (16):
SLC2A1, ACSL1, SLC27A1, INS, LPL, APOC2, GPAT3, TBC1D4, INSR, SLC2A4, APOB, AKT1, IRS2, IRS1, CD36, PDPK1
